Disease: Usher syndrome
Species: Homo sapiens
Database: Rat Genome Database disease ontology annotations
Description: A syndrome characterized by a combination of hearing loss and visual impairment.
Identifier: DOID:0050439
Synonyms: dystrophia retinae pigmentosa dysostosis syndrome; Graefe Usher syndrome; Hallgren syndrome; retinitis pigmentosa and congenital deafness; Usher's syndrome
Parent terms: is a autosomal recessive disease; is a sensorineural hearing loss; is a retinitis pigmentosa; is a syndrome; is a Deaf-Blind Disorders
Child terms with annotated genes: Usher syndrome type 1 (8); Usher syndrome type 2 (11); Usher syndrome type 3 (2); retinitis pigmentosa-deafness syndrome (4); Usher Syndrome Type 4 (1)
Evidence codes: EXP inferred from experiment; IAGP association of genotype and phenotype; IMP mutant phenotype; ISO sequence orthology; TAS traceable author statement

Genes annotated directly (34):
- MYO7A (myosin VIIA): EXP from CTD PMID:15965244; IAGP from ClinVar; IAGP from ClinVar PMID:10094549; 35 more
- LOC129932544: IAGP from ClinVar PMID:28041643
- PRPH2 (peripherin 2): IAGP from ClinVar PMID:25741868
- ATP6V1B1 (ATPase H+ transporting V1 subunit B1): IAGP from ClinVar PMID:30311386
- C10orf105 (chromosome 10 open reading frame 105): IAGP from ClinVar PMID:25741868
- ARSG (arylsulfatase G): IAGP from ClinVar
- PSAP (prosaposin): IAGP from ClinVar; IAGP from ClinVar PMID:24033266; IAGP from ClinVar PMID:25741868
- LOC132088651: IAGP from ClinVar PMID:28041643
- KIF11 (kinesin family member 11): IAGP from ClinVar PMID:25741868
- LOC132088648: IAGP from ClinVar PMID:28041643
- CLRN1 (clarin 1): IAGP from ClinVar PMID:25741868; IAGP from ClinVar PMID:31888296; TAS PMID:23701314
- CDH23 (cadherin related 23): IAGP from ClinVar; IAGP from ClinVar PMID:11090341; IAGP from ClinVar PMID:11138009; 19 more
- LOC126806529: IAGP from ClinVar PMID:24033266
- WHRN (whirlin): IAGP from ClinVar; IAGP from ClinVar PMID:21569298; IAGP from ClinVar PMID:24033266; 1 more
- ADGRV1 (adhesion G protein-coupled receptor V1): IAGP from ClinVar; IAGP from ClinVar PMID:14740321; IAGP from ClinVar PMID:16199547; 7 more
- LOC129932532: IAGP from ClinVar PMID:28041643
- USH2A-AS1 (USH2A antisense RNA 1): IAGP from ClinVar PMID:10729113; IAGP from ClinVar PMID:16963483; IAGP from ClinVar PMID:24367894
- PROM1 (prominin 1): IAGP from ClinVar; IAGP from ClinVar PMID:17576681
- LOC129932519: IAGP from ClinVar PMID:28041643
- CRX (cone-rod homeobox): IAGP from ClinVar PMID:25741868
- CIB2 (calcium and integrin binding family member 2): EXP from CTD PMID:23023331; IAGP from ClinVar PMID:26173970
- DGKQ (diacylglycerol kinase theta): IAGP from ClinVar PMID:25741868
- COL4A4 (collagen type IV alpha 4 chain): IAGP from ClinVar PMID:25741868
- USH2A (usherin): IAGP from ClinVar; IAGP from ClinVar PMID:10090909; IAGP from ClinVar PMID:10729113; 17 more | susceptibility, IAGP PMID:18452394
- USH1G (USH1 protein network component sans): IAGP from ClinVar; IAGP from ClinVar PMID:24033266; TAS PMID:20212494
- CEP250 (centrosomal protein 250): IAGP from ClinVar PMID:24780881
- LOC132088654: IAGP from ClinVar PMID:28041643
- HDAC6 (histone deacetylase 6): IAGP from ClinVar PMID:25741868
- OTOA (otoancorin): IAGP from ClinVar PMID:23173898
- PDZD7 (PDZ domain containing 7): IAGP from ClinVar PMID:25741868
- LOC129932535: IAGP from ClinVar PMID:28041643
- LOC132088660: IAGP from ClinVar PMID:28041643
- USH1C (USH1 protein network component harmonin): IAGP from ClinVar PMID:10973247; IAGP from ClinVar PMID:10973248; IAGP PMID:11139240; 8 more | treatment, IMP PMID:23380860
- PCDH15 (protocadherin related 15): EXP from CTD PMID:19309154; IAGP from ClinVar; IAGP from ClinVar PMID:11398101; 6 more

Further genes annotated to more specific terms (7):
- CNKSR1 (connector enhancer of kinase suppressor of Ras 1)
- ESPN (espin)
- HARS1 (histidyl-tRNA synthetase 1)
- MT-TS2 (mitochondrially encoded tRNA serine 2 (AGU/C))
- RYR1 (ryanodine receptor 1)
- SLC4A7 (solute carrier family 4 member 7)
- ZFHX4 (zinc finger homeobox 4)
